hsa-miR-652
Homo sapiens, Enrichr library TargetScan microRNA 2017

Set type: predicted targets of a microRNA
Resource: http://www.targetscan.org/

Genes (393):
ABHD5, ACACA, ACOX1, ACTR1B, ACVR1B, ACVR2A, ACVR2B, ADAP2, ADIRF, ADM2, ADPGK, AGER, AHRR, AKAP6, ALG9, ANKH, ANKLE1, AOPEP, AP1G1, AP5Z1, ARHGEF10, ARHGEF18, ARHGEF3, ARHGEF6, ARMC10,
ASB8, ASPNAT, ATG16L1, ATG16L2, ATP9A, BCAP29, BCL11A, BCL2L15, BICD2, BLTP3A, BSG, BTBD9, C16orf82, C19orf44, C1orf198, C1orf210, C20orf203, CAMLG, CAPZB, CARF, CARM1, CASP3, CASP6, CBX4, CCDC142,
CCDC9B, CD209, CD302, CELF2, CENPBD1P, CEP19, CHD4, CHMP3, CHRNA4, CHRNA5, CHST11, CHST3, CHST6, CLDN18, CLMB, CNN2, CNR1, COMMD6, COMMD9, COX15, COX19, COX20, CPM, CRB2, CSMD2,
CUX1, CYCSP5, CYP11B1, CYP20A1, CYTH2, DCUN1D2, DGCR8, DISC1, DISP3, DLC1, DLGAP2, DNAJC5, DNAL1, DTNA, DUSP4, E2F7, EFR3A, ELL, ELSPBP1, EMILIN1, ENTREP2, EREG, EXOSC6, EXTL3, F8A1,
FAAP20, FAM20B, FAM32A, FAM81A, FBXL17, FBXO44, FBXO48, FDX1, FER1L6, FGF1, FGFR1, FKBP5, FOSL2, FOXK1, FOXRED2, FRMD8, FRS2, G2E3, GABRB2, GABRB3, GAS7, GATD1, GCM1, GEN1, GFRA4,
GGCX, GIT2, GJC1, GK5, GLT1D1, GMEB2, GNAZ, GNL1, GPR153, GTPBP10, HERPUD2, HES5, HLCS, HNRNPAB, HOOK3, HOXD3, HPSE, HSF1, HTR1D, HTT, IFNLR1, IFT54, IGF2BP2, IL6ST, INPP5D,
IPCEF1, IPPK, ISL1, ITGAL, IVD, KCNB1, KCNJ11, KCNJ15, KCNK2, KCNN3, KCTD10, KCTD21, KCTD5, KCTD7, KIAA1549, KIAA1614, KLC2, KLF9, KLHL15, KLHL17, KPNA1, KRAS, KRT85, KRT86, LARP4B,
LHFPL3, LILRA6, LINC03040, LLGL1, LNPK, LONP2, LPGAT1, LRPAP1, LRRC1, LRRN4CL, LY75-CD302, MAP3K9, MAPKBP1, MATN4, MCC, MDGA1, MDM4, MED27, MEGF9, MFAP5, MICOS10, MKX, MPP2, MPPE1, MR1,
MRPL30, MUC4, MXD1, MYADML2, MYO6, MYORG, NAA60, NADK, NAV1, NDUFA10, NF2, NFASC, NHERF4, NINJ1, NIPAL1, NKX2-3, NMT1, NOXO1, NPTN, NR4A3, NRK, NSD2, NSL1, NSMCE4A, NSUN4,
NTN1, NTRK2, NYNRIN, ONECUT2, PACSIN1, PACSIN2, PAQR5, PAQR8, PARS2, PARVB, PCYT1B, PDE4DIP, PDLIM2, PEAR1, PECAM1, PER2, PFDN1, PHF19, PI15, PIPOX, PKP4, PLAG1, PLBD2, PLEKHA2, PLEKHG2,
PLEKHG4B, PLIN3, PLXND1, PNPLA1, PNPLA4, PNPT1, POLDIP2, PPARGC1B, PPIL2, PPP5C, PRDM12, PRKRIP1, PRMT2, PRPF4, PSD3, PSKH1, PTGFR, PTPN14, PURB, RAB11FIP4, RAB2B, RAPGEF1, RAPGEF3, RBM8A, REXO1L1P,
RINL, RMDN1, RNF103-CHMP3, RNF34, RPRML, RRAGD, RTL6, SAR1B, SCPEP1, SEPTIN8, SERBP1, SERF1A, SERF1B, SERTAD2, SEZ6, SH3PXD2A, SH3PXD2B, SHISA7, SHPK, SIRPB2, SIT1, SLC12A5, SLC24A4, SLC25A4, SLC26A7,
SLC31A1, SLC49A4, SLC7A1, SLIT1, SLITRK1, SMARCB1, SMCR8, SMIM12, SMIM15, SNAP29, SNX29, SPATA6L, SPRED1, SPRN, SRM, SRRM4, STK35, STK4, SYNGR3, SYT6, TCEANC2, TCF15, TENT5B, TET2, TGM5,
TIRAP, TLR8, TMEM140, TMEM184B, TMEM204, TMEM236, TMEM33, TMPPE, TMPRSS13, TNFRSF10D, TNFRSF9, TNFSF15, TNRC6A, TOR1AIP1, TOR1AIP2, TOR4A, TP53INP1, TPCN2, TRIM35, TSPYL5, TTPAL, TUBGCP3, TXNRD2, UBE2I, UBQLN1,
UQCC6, VCPIP1, VGLL3, VHL, VPS41, VPS4B, VWA2, WHAMM, WIZ, WWC1, XPNPEP3, XPO4, XRCC2, YPEL2, YWHAH, ZBTB1, ZBTB41, ZBTB43, ZBTB7B, ZBTB8A, ZCCHC8, ZFAND5, ZFTA, ZKSCAN8P1, ZNF197,
ZNF234, ZNF414, ZNF430, ZNF444, ZNF527, ZNF549, ZNF557, ZNF573, ZNF581, ZNF677, ZNF701, ZNF714, ZNF770, ZNF780A, ZNF793, ZNF805, ZNF841, ZNF862
